ICD10:K005
Homo sapiens, DISEASES (Jensen lab), knowledge channel; confidence from 1 to 5

Genes annotated directly: confidence 5, MedlinePlus | confidence 4, UniProtKB-KW (18):
AMBN, ODAPH, FAM20A, AMTN, ITGB6, SP6, MMP20, DLX3, AMELX, KLK4, ENAM, LAMB3, WDR72, RELT, SLC24A4, ACP4, GPR68, SACK1H

Genes annotated directly: confidence 4, UniProtKB-KW (7):
- CNNM4 (cyclin and CBS domain divalent metal cation transport mediator 4)
- LTBP3 (latent transforming growth factor beta binding protein 3)
- PEX1 (peroxisomal biogenesis factor 1)
- PEX6 (peroxisomal biogenesis factor 6)
- ROGDI (rogdi atypical leucine zipper)
- SLC10A7 (solute carrier family 10 member 7)
- SLC13A5 (solute carrier family 13 member 5)

Genes annotated directly: confidence 5, MedlinePlus (7):
ARHGAP6, COL17A1, COL7A1, DSPP, KLF14, LAMA3, LAMC2
